Organism: Drosophila melanogaster
Source: Alliance of Genome Resources disease annotations
Evidence codes: IEA electronic annotation

Associated genes (1):
- CG15651 (uncharacterized protein): implicated via orthology, IEA based on FKRP (Hsa)

Disease: congenital muscular dystrophy-dystroglycanopathy type A5
A congenital muscular dystrophy-dystroglycanopathy type A that has material basis in homozygous or compound heterozygous mutation in FKRP on 19q13.32.
Identifier: DOID:0111241
Synonyms: congenital muscular dystrophy-dystroglycanopathy with brain and eye anomalies type A5; MDDGA5; muscular dystrophy-dystroglycanopathy (congenital with brain and eye anomalies), type A, 5; Walker-Warburg syndrome or muscle-eye-brain disease, FKRP-related
Parent terms: is a congenital muscular dystrophy-dystroglycanopathy type A
